# Skeletal_muscle (part 5 of 5)

Organism: Homo sapiens
Source: Enrichr library Jensen TISSUES
Set type: genes or proteins expressed in a tissue or cell type
Resource: http://tissues.jensenlab.org/

Genes, continued:
ESAM, TP53BP1, TAF1A, SLC25A25, BSDC1, PARD6B, NEK6, RTKN, PFN3, TPM2, ANKRD23, OPTC, ASPH, SPTBN2, ZC3H14, ADGRF2P, C18orf32, ELMOD2, DNAJB1, GUCA1B, ZMYM4, PLG, URAD, VAC14, GAA,
PLBD2, TELO2, F5H2M6, WWP1, GRPEL1, ADM2, IZUMO3, TMEM167B, LARS1, PATJ, LRIF1, SAMD3, TMEM131L, NAA50, PLCH1, CDHR1, ANO10, ZNF385B, APOBEC3A, MSH3, TMC8, TMEM165, DRC1, ATOSA, PDLIM5,
CTIF, WASF1, AHCYL1, LHFPL4, SYNDIG1, PHACTR2, FLI1, PSMA5, THNSL2, LRP5L, TUBGCP5, LIMCH1, ANKRD46, TMA7, NDUFA2, PPIP5K2, ZNF669, GRHL2, PORCN, KDM5B, ADAMTS6, BAIAP2L1, CLCN3, RBMXL3, APOA1,
FIGNL1, TTN, GIPC2, P2RY4, HLA-DRA, VENTX, CHI3L2, NPEPL1, GANC, SLC71A1, FLNC, SSTR1, PSME1, TMEM51-AS2, RRP7A, ACO1, ZNF317, TRIM52, LPIN2, SLC13A4, ZIC3, SORCS1, CHMP6, NT5DC4, REEP4,
LRIG1, PTCH1, ZNF670, OR7A10, COL11A1, CNOT9, ARL15, MSANTD3, SMAD3, TRIP13, ZNF629, SNAP23, DLK2, UBE2F, CCN2, DHRS2, B3GALT6, CRIP2, CHMP4C, PLA2G6, RUFY1, H2BC17, RUFY4, DEK, BTBD1,
C11orf71, NDUFAF2, HOXA6, MAPK6, GNPNAT1, FAM111B, RNF19B, GON7, SH2D2A, ABCA3, PRCC, LINC03124, LARGE1, PEX19, B1B108, SUPT7L, PSMB3, SPIN4, MAP3K11, SQOR, AMPD1, NDE1, MGST1, PON1, CLINT1,
DNAJC8, ACADL, SSTR2, MAP3K7, HSPA12A, ZFX, NAB2, FRAS1, STRADB, EHD1, PDGFRA, PDSS1, TRMT10B, AIP, KCNS1, CNDP1, PLA2G2D, DYNLT5, PTPN1, IFITM1, PIGK, GSTA4, SAXO4, FKBP15, PIAS4,
DTX3L, AK8, TC2N, SRSF11, TMEM109, TNFRSF21, ERMP1, SFMBT1, ARHGDIA, SP140L, LILRB3, MTX1, PDGFC, ALG8, MUSK, PPWD1, BCL10, H2BC8, TNC, ZNF155, SEBOX, SAC3D1, NOM1, SPG11, HTRA3,
UEVLD, LRRC31, LMCD1, KCNMA1, POFUT4, BOC, AFDN, OTOR, CITED4, STX2, PGBDF, CLDN15, TOB2, CD300LD, DGUOK, TMEM47, PDCD11, RSRP1, SLC30A7, AKAP19, PRELID2, CRACR2B, PEAK1, SETD1A, HEG1,
ETV6, ERP44, DDN, ITLN2, HAO2, FAM174A, NLRP2, ATP1A2, LOC100129307, GRAP, RTP5, KLHDC7A, PILRB, GPR32, WFDC10A, NADSYN1, USP17L20, ZCCHC17, ACLY, GLP1R, GNS, ADPGK, LRTOMT, TSEN54, FDFT1,
ACSM1, DMRT3, CCS, BPIFC, IL21R, SPTSSA, ZDHHC5, FAT3, TTYH2, MYO1B, KLF17, CACNB1, C15orf61, RMI2, RETNLB, ELMO2, U2AF2, ZNRF2, ABHD14A-ACY1, ZNF683, CYP4Z1, C8orf76, CCDC138, KIF27, ZNF354C,
FZD5, ATP5F1D, THAP6, KLF1, MZT2A, NQO2, CHCHD3, SIPA1, NINL, ACVR1B, CD302, ZC3H7B, CILK1, BCL6B, CEP43, OSCP1, GPR139, DNAJB13, ARHGEF16, COPG1, ZNF280C, EFCAB11, GCC1, NXPE2, FBP1,
PTP4A1, TAS2R14, MOGAT1, ABHD13, LOC100996378, EMC8, ANXA2, SNRPF, SERGEF, SCP2D1-AS1, IL12A, CHMP7, DUSP26, CHM, MVP, H2AC19, DAD1, DBT, UBE2L3, CD163L1, TAF8, ZNF33B, GNG10, EPB41L2, SSR3,
TAF3, OLA1, HMOX2, KCNK13, DTL, CLIC4, SAT2, ITGB3BP, RPA3, GUCY2F, PARP12, ANKRD42, COTL1, QRFPR, ARL13A, PSMC6, ZNF891, ARID2, PTH2R, CNTFR, RTN4R, EBP, CYP1B1, USP9Y, CLDN5,
OGG1, RABGGTB, FGFBP1, HTR1A, BAHD1, C20orf96, PSMD11, CD63, TMTC2, TUBA1C, POLD3, HIF3A, IGFBP7, FDCSP, MC4R, CDK6, RNF111, SURF2, F8A2, SNRNP48, RIMOC1, ZBTB49, PPP2R2A, DNAAF9, PRSS57,
KRABD2, COPE, ISCU, VAMP7, CYP2J2, WIPF2, CACYBP, ZNF776, PDXDC1, SLC61A1, TEX15, ZSCAN5C, TUBGCP6, H1-0, RIPK3, SYCP3, RAB6B, MSX1, YQ037, G6PC3, PXDN, RBM14, SPATA24, CXCR2, IMPA2,
SNCA, EIF5B, GNRHR2, DPM1, PSMD1, PRRT3, HADH, ABHD16B, PIANP, IRF1, TDRD9, ERBB2, TGFBR3, ZNF121, TSEN2, DCAF12L1, CPED1, FST, TRPM6, ADGRL2, ADAMTS2, GABRA1, FERMT1, CCDC121, KCNJ11,
SAMD1, SYT12, DSG3, BCAN, EDIL3, BHLHE23, RPS3A, BIRC6, KHDRBS1, DMKN, TPK1, KBTBD6, RSRC2, ADAM8, RBM41, CPNE2, SLC8A2, LRRC66, CEBPZ, TMEM11, ALPK2, SLC4A10, SPAG4, TPX2, TMEM9B,
SMPD2, TTBK1, PDE9A, ARPP19, SPX, GSTM3, CCL8, DHX58, SLC38A11, CLHC1, SLC15A4, TINF2, TSNAX, SLC39A13, OPTN, PDIA6, NOD2, BOK, WWC1, AMPH, FAM178B, NR1D1, TM7SF2, GPN1, SFRP5,
SETD1B, KHDRBS2, BCAT1, TBC1D17, GALNT14, CCDC85A, SNU13, SNX31, DIXDC1, AR, CCT3, WDR27, TRMT2A, TAGLN3, CPNE4, CD68, CENPV, OR10K2, SMAD9, CD14, RBM48, H2AC17, NELL1, CASTOR3P, ARG1,
PCGF3, ZNF675, ATP6V0D1, ZNF519, PDC, IL37, AGK, CISD1, SPINT1, CTNNAL1, EPS8, PTPDC1, FGF21, CCDC97, CYP2W1, HHATL, ORMDL1, YEATS2, TNS2, CNTNAP1, PELI1, SCAF4, ZNF75A, ARRDC1, NLRP7,
BOD1, SLC2A10, POFUT3, AK7, VTI1A, GCKR, FBXO10, FGFR4, CSNK1A1L, TPR, LEUTX, GOLGA6L9, GPR19, LIMA1, ZNF630, CLDN1, INTS10, SPACDR, SERINC5, AHSA1, ZMYM1, U2AF1L4, TIMMDC1, ZGPAT, CCDC57,
NRBP2, FIG4, C9, PFKFB1, PKD2L2, TLE3, UBA6, STX10, TXLNB, ZNF585A, RABEPK, SERHL2, MOBP, TRIM32, MYO7B, SLC25A47, PPP2R5A, POLR1B, CDC23, FOXO1, LIFR, TUBA1B, ALOX12, APLNR, FARSA,
NEDD4, RGPD8, MT-ND1, CPLANE2, FMN1, SIT1, GSTZ1, TMEM37, ALDH1B1, OXER1, ABHD17B, BZW1, DPP4, EEF1B2, SELENOM, TMEM223, SLC49A4, PRKAR2B, MAVS, VTA1, CCDC178, FBRSL1, EIF4A3, ADAMTS20, ZNF226,
FTSJ1, NDEL1, DRC9, EPRS1, TIGD1, ZNF577, CMTM7, FCRLA, FCGR2A, HELQ, MICALL2, ZKSCAN1, OTUD6A, UPF1, TMEM69, DEPDC4, C3orf62, NRCAM, GATAD1, MSI1, TMEM156, ZNF135, CAMK4, C9orf78, FNDC7,
CDCA7, SLC30A4, RBKS, CEACAM6, SLC22A7, CA5B, TECPR2, PPP1R8, LTAP1, CCDC7, CAPZB, VPS33A, IARS2, REN, GFPT1, KCTD2, ATP6V1E2, UBE2U, ZNF112, CASTOR2, CSNK1D, SKA2, CWC22, PPIG, TUBA8,
SEPTIN8, DSP, RRP1, MZB1, MRPL39, FBXO11, KLRC2, NCOA4, MTHFSD, CHSY3, WDFY1, DPM2, MON1A, RDH14, DHX40, TRPV3, TTI1, OR4K1, EEA1, TNMD, TNFSF13B, EDEM2, Q6ZP70, NAXD, MTMR2,
G3BP1, MSI2, RPS12, POFUT1, TMEM121B, YAF2, TNFSF11, SYT17, ADAM19, PPP2R1A, YIPF3, PARS2, ABCC8, BAG3, ZNRD2, NANS, MAU2, MAPRE2, THBD, NPIPB7, IL6R, GPAT4, APPBP2, ABTB1, H2BC1,
FAAP100, INPP1, OR1K1, AMIGO1, FAM221A, NAP1L2, EIF3H, TUBB3, PRLHR, FAM227A, SMAD4, PIK3R5, COL6A1, GTF3C6, RGS5, IGSF8, CDC123, APOE, SLC44A5, SMG8, PSD2, KMT2A, CABIN1, PPFIA3, PPP2R2B,
MBD3L1, HSD17B1, ZNF334, SSB, KDM5C, ACAP1, KCNC2, ZYX, IDI1, USP16, MT-CO1, PTPRQ, SLC33A1, NEK4, PBDC1, SLC66A1, PRR32, RTCB, ZNF641, LPCAT4, FPR1, CHAMP1, FBXO25, EMC10, A2A3Q1,
PBLD, GOLGA3, MYO1D, WDSUB1, SVOPL, ZNF639, PAIP2, ACADVL, LTN1, ATP4B, ABCA10, PAK2, PCYOX1, SMIM15, LTF, EBPL, RPS28, MLYCD, TINAGL1, NAA80, NEK10, AKAP8L, PHPT1, KDM3A, FMC1,
STAMBP, TDG, ZNF582, CLIP3, NCAM1, ATE1, CMSS1, OXNAD1, FIBP, DOCK8, TRPV1, ZFP30, CLEC14A, EIF3E, ZNF528, REEP6, ACKR1, RGPD6, SIRT1, NET1, ZNF23, ZDHHC3, PSMG3, CIMAP3, UTP18,
GINS2, TSPAN31, GREM1, PHF2, NOP58, RARS1, CTNNA3, PAK3, ZNF506, HS6ST2, SEC14L1, FAM180A, SP2, CNOT7, TBC1D2, KLHL9, ATP5MF, ENPEP, TMEM94, VGLL2, EIF1AD, IKZF5, NDUFS3, TMPRSS6, DPH2,
RPLP1, RBPMS, PDK2, XAGE5, ZFP69, CXCL2, QRSL1, NEMP1, CES5A, AGAP6, NTPCR, ENSA, F8WER4, ZNF451, A4GALT, CEP76, RIN1, ANKRD11, EOMES, SH3PXD2B, TNFSF9, MSH5, DAZ2, CKLF, BRICD5,
NARS2, NKX3-1, KTN1-AS1, PIP4K2A, FAM193A, CIMAP1C, PNMA6A, OTUD7B, HS3ST2, PIGB, MAP1LC3B, MCPH1, BBS7, SDHB, LRMDA, MIB1, DSCR8, ZNF655, AHR, ZNF419, ASS1, SNRNP27, FSCN1, FAM171A2, OCA2,
HMGN2, SLC17A6, TMEM266, NEK3, TUSC2, COX10, NUDT1, HSFX2, CKM, SLC9A7, SLX4IP, PHF8, PPL, STAG1, MINDY2, PAXIP1, USP43, GRAMD1A, CEACAM3, SHCBP1, TTLL11, NTRK2, KLF3, EN2, DRAM1,
EPOP, GBA2, KDM2A, ATP8B4, CELF1, GIMAP4, IRS2, NOMO1, GOLGA8O, FRMPD1, RCOR1, IGSF21, FNDC9, C3, PSTK, RPL32, SPARCL1, MOS, MT1G, ELAC2, TRIM5, AZIN1, IER3, CDC37L1, MAF1,
ATP6V0A2, SMCR8, USP17L2, SH3TC2, PDP1, APOH, SLC8A1, MBL2, SNAP29, GATB, WRAP53, ARHGAP32, PLP1, TRAPPC4, NEMF, ATP1A3, TXN2, SLC17A3, DPYSL4, ZNF85, PACS1, C12orf43, CENPP, CISH, ABHD11,
NECTIN3, ADD1, PRSS12, AAR2, OTOP3, TRMT10A, SPIDR, SBF2, SLC12A6, ATL2, PLEKHM3, STK17B, CCDC34, CCDC3, S100A6, NUDC, MRC2, TIPARP, EXOSC4, MRPL16, CCL5, MDFIC, CCDC157, KCNK16, SLC9A8,
RAB3D, FGD1, MLF1, KRT23, IKBKG, SLC25A18, UCN3, HAPLN2, PIK3CD-AS1, SYCE3, KLHL2, FAM13C, H2BC13, SH2B2, SOX17, MUL1, PPM1K, SCP2, CLCN2, ZFP37, NIT1, PLEKHM2, MMP25, GTF2H5, BRCA2,
MALT1, LCN12, ZNF875, STOX1, TRAPPC2, PIGC, SLCO1A2, N4BP2L2, PRKAG2, GTF2A2, MT1H, DESI2, MRPL13, HECW2, CPS1, MCEMP1, CEP120, AVIL, HAUS1, RNASE7, TRAF5, EIF4A1, POLR2L, IGFN1, SLC4A11,
RAB6A, CRK, LAMB1, C1orf174, SANBR, ALX4, LIPJ, TRPM4, TSC22D3, CA4, SPDL1, CRLF1, YKT6, STAB1, RAB3IP, PRR33, UGT2B28, SRMS, HAP1, HNRNPM, COL4A3, NDUFA5, PALS1, CCAR2, TRIM55,
MBOAT2, WASH4P, SHARPIN, SMARCD3, LMTK1, ELOF1, SRP68, THEM5, WDR77, NT5DC2, IFI6, TRIAP1, RARRES1, IPO4, DDOST, UHMK1, ZNF106, SLC7A6OS, EGR3, PRKRIP1, MTFR1L, SYN3, MGA, EPB41L1, CUL9,
RPL24, ADGRF4, ADCY10, DUSP7, RNF150, SIRT6, GBP7, RWDD4, ARHGEF26, C3AR1, PTK6, OR5L2, ELN, MYOT, CERCAM, ZNF830, CREB3, FHIP1B, ZNF141, FBN2, ZDHHC11, STK40, CHID1, C1orf87, NUDT21,
ASB2, NBPF11, MYPN, CZIB, UCKL1, FKBPL, PRMT2, DNAJC17, BTAF1, VPS37C, CDON, METAP1, CFAP65, SPIN2A, CSF3R, ITGB7, CNOT4, USP47, TBL1XR1, TUBB4B, ABHD12, IGF2BP2, PI15, RABEP2, MS4A6A,
SUGP1, TMEM200C, NUDT10, TRIM23, UBXN7, KASH5, DNAAF2, HIGD1A, PARD6A, CCL25, ZNF280A, LRTM1, GABPA, DECR2, MYL10, RIC1, IQGAP2, GTSF1L, EDA, STK25, DDX17, TET1, RBIS, JCAD, BIVM,
ODF1, AP4M1, MGAT4B, ABCD1, RAC3, FAM167A, GPR4, NASP, C14orf180, KBTBD11, TBC1D10B, ZSCAN4, ANKZF1, CMKLR2, PPP3CB, MTHFD1, SNX11, NIBAN2, CREB3L1, RNF148, GATA4, NBPF15, EIF2B4, CALD1, HYKK,
ECHDC1, TMC5, H1-2, CD244, FAM120C, LAIR1, TFAP2D, ZDHHC15, BLOC1S2, SELENOI, MATN1, MAPRE1, ZNF554, HSD17B4, METAP1D, HSFX1, CSF2RB, CNOT1, OR10AD1, XPA, AEBP1, MPEG1, RELL1, RBFA, NNAT,
LOC100508383, NMU, KMT2E, FAM133B, GADD45G, TBC1D21, HCN3, ANKRD9, GRK2, KIRREL1, PTOV1, PEX1, BRF2, NCDN, HINFP, SPAG5, OLAH, PSMB10, TNNI3K, BRMS1L, UGT2A1, ANKRD53, DNAJC30, AP3B1, PDE6A,
RFFL, ARID5B, KCNJ1, IFT57, CBX2, HAPLN3, IRF3, DNAJA1, MIA3, UBE2T, UTP6, BCL2L2, FRMPD4, NBPF12, ADAMTS13, PGGT1B, TRIO, PYCARD, MCHR1, AGAP3, PRSS22, TMEM100, BACE2, SDHC, ZNF703,
PELI3, NOMO3, FAM114A2, PRAC1, MOB2, PEX16, NCR3LG1, CDK11A, S1PR5, SIK3, ADCK2, HSD17B6, FBP2, VDAC1, CFAP53, IFT46, DNAJC27, FNDC1, EBF2, PPCDC, SPATA9, TAF9B, LDHB, KLRG2, HDAC10,
UBAC1, SEC14L3, FHAD1, GM2A, GNG5B, NCF2, PPARD, NCOA5, FABP7, MBNL1, FBXO43, HOXC6, HMGXB3, CYB5D1, MRPL48, STX17, IGDCC4, ANKRD24, KTI12, REV1, OTUD5, MPZL1, IARS1, BEND4, GPALPP1,
MAPRE3, CCL21, KRT80, NRSN1, KLHL40, KCTD17, ANKFN1, C22orf46P, CSF1, CIMAP1D, HMGB2, PBRM1, PUS7L, KIF13B, PRC1, DYNLT2, RPA2, LINGO4, SF3B3, CCDC88C, PDP2, CRB2, CHPF, NRP2, ZNF384,
GMEB2, NDUFB2, IFNGR1, STAU1, SLC26A9, ATP7A, OR4Q3, LENG8, ZNF804B, ZNF436, FAM204A, IFT81, STPG3, ZNF510, EEF1AKMT2, BTNL9, TNFRSF4, JMJD8, RAPGEF5, LACTB, CSE1L, MED17, CCDC60, SULT1A3, RRAGB,
TESK1, RASA1, ENO4, RETREG2, C1QTNF8, RASSF9, SPRY3, MYMK, AGPAT3, COPS8, CITED2, TLR9, SNX21, DHRS1, PLTP, SIK2, PCDH1, RIMKLA, Q8NAT4, MOCS2, PTP4A3, FZD10, DAAM2, POMP, ROPN1,
SERP2, GCH1, ART1, DNAJC16, FYCO1, CHST2, CRYM, ZC3H11D, DAPK1, KIF21A, EXD2, WDR45B, CIRBP, COLGALT2, FHOD1, B4DH84, RNF31, DPEP2, SSU72, SHPRH, CFAP157, DNM2, PPP4R2, BTN2A2, EDAR,
LAMTOR4, ZBTB20, PARP16, LYG1, FGD5, UTP23, LOC100288966, COPRS, CCDC183, CRHBP, LIMS2, TRMT1L, TMEM41B, ZNF324, SDHAF3, S100A4, ICE1, MYO15A, LCORL, MPP1, UBE2K, IL24, PRSS16, SFT2D2, RPP40,
AREL1, SHC2, PROSER3, GABRD, SNCG, VPS45, HEPACAM2, QSER1, ID3, ZP2, METTL2A, BMP3, HEATR6, OR51J1, DCAF7, CTSK, FLVCR1, VKORC1, MAP3K19, CIRSR, WDR41, LTBP4, MLH1, PPEF2, ICMT,
NPRL2, FUT2, HLX, PPP1R1A, NGRN, CCDC61, KRTCAP2, CYP2R1, KRTAP20-3, NUDT17, WDR38, MROH8, FLOT1, ITGB5, PTBP2, ILF2, EIF1AX, CAAP1, RPL14, LANCL1, DUS2, CAPS2, XPO4, GAB1, ALS2,
MRPL50, MRPS9, SQLE, SLC25A4, EGFL6, TMEM8B, CDK5, ITPK1, STRA13, SMOX, WSB2, ITPRIPL2, FCER2, PDK1, MORN1, TBC1D12, KCNJ6, TIGD6, YEATS4, MYL3, YP021, TMCC3, SPDYE1, RP2, SLC3A1,
ARHGEF1, GID8, GTF2E1, SLC1A2, TEK, CDC42EP3, ELP2, PLPPR4, BDH2, SRSF6, UCP1, ADGRF1, HIPK1, RPS4Y1, MBD3L4, KLHL4, GOLGA8R, OLIG2, ZNF846, SRSF12, ERAP2, SLC48A1, LIPA, WDR31, MSL2,
CSPG4, SLC35F3, FXYD4, MIF, AAMP, RGCC, UPF2, KLHDC1, VCF1, UBE3D, FMO2, CCDC148, TSPY10, CAPG, PTPN6, SAXO5, ENG, ZNG1F, IPO8, IMP3, POLR2A, ZNF512B, GSG1, NDUFV1, TEF,
OSBP2, XAB2, RLIM, TMEM150A, PARP14, BUB3, CHMP4B, ERAL1, CT45A2, ZNF77, H4C7, ZNF391, RPS25, DSEL, CROT, CCDC85B, DENND5A, PEX6, RASGEF1B, FKBP4, VCAN, STX12, SH2D4B, USP1, ARMCX1,
DRD1, IVD, THAP11, ZBTB44, TOGARAM1, ODF2L, NR2C1, IGSF22, GFRA3, SIRT4, F11R, C3orf18, SEMA7A, SLC38A4, TRPM7, TNFAIP1, STARD7, C1orf220, FGFR1, NRBP1, INTS11, DENND2B, ARHGAP30, VPS25, LZIC,
MSL1, SFRP2, ABCG5, HDGF, USP11, ZNF467, AMPD3, CSNK2B, HDDC3, TMEM256, F2Z313, BTBD16, ATP6V1H, SDHAF2, ZDHHC8, AFMID, RASSF1, MYLK3, INCA1, RRBP1, ARLN, SLIRP, RMDN3, CERS4, CES1,
HDAC5, ACSM6, ATRN, HNRNPUL2, FHOD3, ADAM20, GRB10, RIMS1, CGGBP1, CPXM1, ALKBH2, CELF3, GSTP1, PSMD14, NMT2, CCND1, R3HCC1, GPR52, H4C5, LUC7L, GPBP1L1, SAMM50, SCAMP3, PABPC4, CLASP1,
C6orf132, ATP6V0A1, KRT81, RGPD3, PDE8A, ICAM1, H2BC4, RPL23A, CEP20, KLF4, PLEKHG4, PRRG3, ZNF446, POGLUT2, XPNPEP1, ABCC9, KIAA0825, PTK2, CENPM, PDE1B, TREML2, PLAA, WDR90, C17orf58, DEPDC7,
ZNF66, TRIM4, EHMT1, DDX6, PGCKA1, ACO2, ABI3, PTPN4, VOPP1, ALDH1A1, RPL3L, SLC40A1, MRPL18, CCDC102A, PCBP2, PNMT, LATS1, TACC2, SLC25A12, AP2S1, H2AZ1, MBNL3, CLEC3B, THAP4, CCSER2,
CDIN1, CCDC110, ZNF569, GIPC3, RSBN1, ELOA, SLC2A7, MCOLN1, SPHK2, ABRAXAS2, ZNF766, COMMD2, TPBG, COPB1, PEA15, SETDB1, DHRS12, HAUS4, WDR7, ZNF257, LIME1, CNOT6L, LIAS, FBXL20, SUPT5H,
KPLCE, BTN1A1, C1orf159, NRAS, SLC12A4, COXFA4L3, ANKRD20A2P, RPL18, SCARA3, AK4, LZTFL1, ALKAL1, IL20, ANKRD20A1, NKX6-2, MCIDAS, TWNK, SUCLA2, CDKN1A, ZRANB2, MPL, MPP7, PTGER4, UPK1B, STK32B,
CAMK1D, C6orf136, DNMT3A, GPHN, PFDN5, RORC, ARFRP1, H2BC26, SVBP, MED21, KAT8, CD52, APOBEC3G, ZNF304, CDC25B, PRKD1, PYURF, TRIB1, HOXD11, RPGR, CEP57, SULT1A1, GP1BA, RPL26L1, SSR1,
COPA, ZNF701, UGT2B11, LBP, CARNS1, KANSL1L, ZFYVE27, SLC75A1, JADE1, DHPS, CTTNBP2, RFC1, ZNF280D, ASPSCR1, FAM3A, TEX22, EDC3, SPART, AMPD2, BCAT2, RNF135, HELLS, OR51G1, TMEM128, XRRA1,
SPAG16, LUM, IRGQ, CPNE3, MYBBP1A, CACNA2D4, CALCOCO1, TRO, IZUMO4, IKZF2, MCF2L, MEGF8, TMED1, WIPF3, HSD17B10, ARMC5, EBNA1BP2, CYTH1, AMY1A, HEPN1, HPS3, RFX3, IGFBP3, ASB5, SEMA3C,
TIMM50, NINJ1, C10orf62, RAMP3, SLC38A6, KALRN, SLC18B1, IL17RB, PROB1, EXOC1, CAPN14, ADAMTS9, ZNF232, IMP4, CRYGB, RFX4, ZNF202, SGPP1, SRPX, EXTL2, RAB10, SMCO3, PSMD13, MRPS34, CYFIP2,
IFRD1, PPHLN1, UBE2N, ITGA2, CD37, BIRC3, TYMSOS, DOK1, PCGF6, ALDH1L2, CEACAM19, ALDH7A1, SRPRB, KCNK9, CTPS1, H3C1, CES2, RSRC1, S100A5, MSH6, TARS2, MAOA, IFIT5, CIMIP1, OPHN1,
CHSY1, USP45, PTPRN, ZMYM6, PPIE, SIGLEC7, ADO, MTG1, BLM, FXYD2, MC5R, PLA2G3, KCNK1, TEKT2, CRELD2, MRPS30, CRABP1, UBD, NUP85, KRIT1, HLA-DQB1, MDN1, ZNF563, CERS6, ELOA2,
SNX10, PSMD3, ARPIN, RRP15, NIPA1, SLC27A2, RIN3, FAM78B, CIAO2B, H2AC1, MTMR11, SLMAP, IFNG, CHRNA10, WDR89, LINS1, KIAA0753, SLC39A9, ACTN1, MRPS10, IFI44, NIPSNAP2, PUF60, WTAP, TRIM51,
PARG, CCDC172, MMP9, NUDT7, MPPED2, ZFYVE26, COLEC10, NOCT, EN1, CCNT2, VAMP2, CDC42, SLC22A9, DDX60L, PCP4, SMIM20, EMC2, RGS7BP, KCNQ1, DCAF17, SPRING1, ATP5IF1, ZNF844, IGSF11, CCNDBP1,
ZNF711, OSBPL11, FAM153CP, ZNF200, SGMS1, PYHIN1, SLC25A37, SLC47A1, LEAP2, VAMP8, PDLIM3, MAST4, MIS12, KNSTRN, ZNF614, TMEM209, LDAH, DCLRE1A, CHD1, MTARC2, ATPAF1, MAN1B1, SLC41A2, IQGAP1, KRT38,
LMO4, COPS9, H4C3, ADAD1, GSR, ASCL1, STC1, LYPD2, KCNIP1, NOL12, TTC3, CANT1, DUSP16, GYG2, ARHGEF3, PCDHAC2, METTL23, ACER3, LAMA5, SLC2A12, GRK3, ZBTB40, ACAP2, LMBR1, RAD51C,
ZNF570, C1orf50, SLC25A32, CCNB1, LOC151174, C11orf96, CPSF1, SLC25A5, MIDEAS, IER5, LENG1, RBM17, PCMTD1, LIF, SLC7A6, HOXB9, SOCS6, LMO7, FBXO38, CCDC117, SIRT7, CLEC7A, C19orf38, KHK, ARHGAP42,
SH3BP4, ZBED8L, PRPF6, PRADC1, CA7, ZNF212, ADK, SNX29, BNC2, TTYH3, KHDC4, AL583828, FAM171B, PLEKHA5, ADI1, CAPRIN1, PROK1, WHAMM, GPR161, POT1, ZDHHC20, CYB5R2, LCAT, TREM1, STXBP1,
MCM3, PCSK1, SLC8B1, WHRN, LMBRD2, TPP1, C2CD4C, RPLP2, TRMU, NR2F1, FAM241A, HIBCH, COIL, NAA60, TOMM34, ACTR8, UBQLN1, THEM6, ABI2, ZNF674, CHRM2, SMARCA4, ZCCHC2, MORN3, ELL,
TRIM26, GNAQ, ANAPC10, KSR2, LONP1, SYNDIG1L, ANXA11, ZFC3H1, RPTOR, ARF1, FNDC5, AMN, CD209, COL1A1, DYSF, DOCK9, DOCK4, IL3RA, ARHGEF37, KPNA4, TRPC3, SLC39A10, TACO1, ID1, GSTM4,
TBX2, GBF1, AKR1B10, MAD2L1BP, SLC25A42, TPCN1, HIC1, HS2ST1, CYRIA, VPS54, IER2, GAN, HBP1, SPATA6, NUP107, RFTN2, RPS26, ESS2, GPN3, PLXDC2, UVSSA, ASTN2, OLFM2, MRAS, KIF3A,
PIK3C2B, EMC7, MBOAT7, SH2D1B, DYNC2H1, NAA40, NAPA, FAR1, CDK12, AQP7, LDB3, MTA3, METTL21A, SYT15, FHIP2B, DDAH2, HAL, PUSL1, CCDC91, CCDC88A, RASGRF2, DYNLT1, SCARF1, C11orf68, GLE1,
IKZF4, PRDM11, IL13RA1, I3L0F6, CLSTN1, SLC2A5, PRDM5, DST, CTTNBP2NL, GALR2, MXRA7, SLC44A2, NOL6, FOXS1, CACNA2D1, AGO2, OGDHL, SF3B2, REXO1, LSM12, BCR, DUSP9, CNTNAP3B, FAM184A, SNRNP35,
LRRIQ1, CCDC122, EFCAB10, PRMT3, SEC11A, TFR2, KLK2, HUS1, EEFSEC, C4BPA, LINC01545, NCALD, TSC22D2, NPPB, LRRC63, EMILIN1, NUCLEOLIN, DMAP1, MEX3C, MEIS2, TRUB1, ILKAP, RPL5, UTP3, CRLF3,
RPS10, SEL1L3, ADGRE5, GRHL1, TFCP2L1, BMP5, HNRNPCL1, CTNNA2, DHRS3, SERINC2, OSGIN2, FGF2, SDS, SNX19, ZFAND2A, GFPT2, NCMAP, SLC12A2, CDR1, P4HA3, RFLNA, SLC16A10, ZIM3, NLRC4, E4F1,
CLEC18A, ADPRS, CD81, CAV3, NUP160, PRDX3, RRAD, PLCB4, PAPOLB, TAT, BRD2, MTMR1, LCE3D, MAGEA10, SNAPC5, ASAP2, TRAPPC14, SNURF, TXN, PLEKHA1, CEP128, DCK, ATXN1L, RALBP1, SLC22A3,
GBX2, MED12, NPAS2, MAG, MEGF9, SPDYE3, ACOD1, COX5A, ENOSF1, IQGAP3, NOTCH4, PBX3, TXNDC16, RANBP10, COPS5, EPN2, CCNK, SCIN, POU2F1, ABL1, RIBC1, RRP12, MGAT1, HTR6, MLIP,
SRRT, PCNX1, SNX15, WASH6P, CATSPERQ, NXPH3, PPOX, EIF4A2, NAMPTP1, ACP6, INPPL1, PLEKHA7, CEMP1, ISOC1, HACD3, DNAI2, CD72, WARS1, GPR108, TPD52, ZNF267, ISG20, TBC1D28, H0Y6H1, CEBPZOS,
FAM27C, MTHFS, PTPN14, VPS8, LGSN, C10orf95, POU6F1, GYPC, REXO1L11P, SUCO, ZFP3, CD6, SETX, GCLC, HDGFL3, CAPN1, SARS1, FMO5, FAM209A, PROX1, PDIA2, SPCS1, IGF2, CRIPT, UFSP2,
HACL2, WBP1, PBX2, AGRP, SLC30A9, PROM2, DENND1A, CIBAR1, REPS2, ZER1, ARHGEF18, GNAI1, CNTD1, HSF5, PAWR, CHRD, TSEN34, XIRP2, TARDBP, SMC5, GPR155, TMEM117, CDH7, MMP10, FMR1,
DMAC2L, EPHA6, SPP1, C19orf47, NKAIN4, EVC2, FADS3, GNG11, DEPDC5, CLCN4, NAA30, NAT10, TRAPPC12, NDRG3, KIF5C, BUD31, ACAT1, CIZ1, CLDN9, DCTN3, SETD3, ZNF579, KREMEN1, LAMP1, EPSTI1,
TEDC2, SACK1D, KRT10-AS1, MAPK14, ACOT7, ZNG1E, MOSPD2, FUS, EML6, YWHAQ, CD1A, PDK3, COX17, RHOF, RNF139, AMACR, MRGBP, SUPT20H, HES6, SUFU, STK32C, SOS2, NFATC1, PRAM1, GRK4,
HGF, CDC42SE2, IL17RC, SYT6, MICALL1, CNTNAP3, RPL13, ARL5A, RALGAPB, DDX56, RCAN3, SAR1A, PDZD11, UBXN2A, OR5T3, TMEM51, PGAM1, IL15RA, C1RL, CYP21A2, POMK, C18orf54, RPL36AL, ZCCHC10, SIPA1L2,
POLD1, SLC24A1, CYP2A13, TBC1D3, TIE1, IP6K1, EDEM1, MAPK8, CLCN7, KLHL25, TATDN2, GPR17, LOC100288332, H0Y6Q5, ZBTB37, SNCB, GET3, GNA12, FBXO33, NLRP10, POGZ, MT1X, FILIP1L, CDK8, TESK2,
AP1S3, SPAST, VWA3B, ATP23, PTPN18, COPB2, DYDC2, ZDHHC7, DDX3X, EPCIP, H4C16, CALM1, FAM187B, GLMN, DHX38, ZNF648, DLAT, REG1B, GCNT1, HECA, HERC5, LIN52, NR2C2, LIMS1, ITGB6,
BABAM1, CNNM4, DALRD3, UBXN1, PVR, IGFL2, GGA2, EEF1D, ARMC9, XYLT2, UBA2, MT1A, ID4, GLOD4, NEUROG1, DYRK2, DIRC1, MED13, RBM15B, TMEM17, ZNF827, CLTRN, HCFC1, WNT2, TMEM273,
ZUP1, SLC19A2, ZC3H12A, SPAG1, ATAD3B, LRRC37A3, EWSR1, CT47B1, NINJ2, RHOD, GSK3A, PCDH8, ZNF287, NEU1, SEPTIN10, FAM234B, BBS4, BAG1, MTMR7, VSTM2A, RERE, SLC35E1, CX3CR1, ERLIN2, PLD3,
STRA8, RBM44, DHRS4L2, HS6ST3, TNFRSF25, CRTAM, NTN4, EBI3, TNFRSF14, TNFSF12, HIF1A, KDM1A, ZNF709P, SLC38A1, NONO, TPCN2, TRIQK, IRAK1BP1, PIK3AP1, MYL11, SRRM1, ACSM2B, RHEBL1, OR3A1, TCF25,
IL17A, KIAA1549, TRAIP, CNP, SNIP1, MTR, JPT2, WRAP73, ZNF821, DIDO1, DHX57, ATP6V1D, TCP11L1, PSG11, TBPL2, TBC1D25, YPEL2, PWWP3B, HDAC8, EGR4, NRSN2, DUSP10, MIPOL1, F2R, ZNF397,
MDH1B, DLD, HDLBP, INPP5K, STAC3, MYLK2, MED10, BSG, MARK1, SCIMP, NEK2, AKAP17A, ZNF408, VPS26C, DNASE1L2, NUP50, ANXA13, ZNHIT6, MYCBP, AWAT1, KCNN2, SDE2, PGM3, SACK1B, METTL16,
TNKS, PELO, KCTD20, NDUFA3, ATP6AP1L, ARL11, TIPE3, MBD2, KMT5C, DDX10, SHMT2, MMP7, NPNT, VPS35, TMEM25, CCDC28A, FANCM, RNF167, RSPH10B2, PADI3, ATOH7, FLRT1, PDIK1L, ABCC10, ST8SIA4,
ACKR4, TBL1X, AP3S1, SPA17, ZWILCH, CDK18, EMC4, ROGDI, ARFGAP3, CTNND1, FBXO45, TMSB4XP4, ZNF329, FGFR2, CLPP, RBL2, LCA5, GORASP1, SC5D, ADAMTSL5, CCDC50, HEXIM2, NUDT6, SLC36A4, TRMT44,
RBM47, FOLR2, DDX59, OXTR, BAG6, EFR3B, PRKCE, ZSCAN23, COMMD7, RSAD2, EIF2AK4, TSPOAP1, FGF6, OSTC, EFCAB13, ANGPTL7, NPR3, BBLN, RELT, ANGPTL5, IL4R, ATP11B, NFAT5, RAD9B, HNRNPU,
NUP153, TSPAN4, ADORA1, SCN4B, ZNF426, SLC25A30, DSC3, GPRC5C, ESD, OR10G3, UHRF2, MEIOB, AP5M1, DES, KCNG4, PCDHB4, GBGT1, SH2D3C, PDZD8, CBFB, FLRT3, NSMCE2, OR2H1, KRT83, CRYGN,
PLD1, PPP3R2, SLC30A8, SHOC1, THRA, TYSND1, RTF2, APOOL, DGKQ, ADCY1, RUVBL1, HOXA10, LRRC45, SULT1C2, VAT1L, PCCB, CEACAM16, BTBD10, IPMK, POTEJ, SPRR1B, RER1, ADGRG7, SEPTIN14, ABL2,
IVNS1ABP, OXR1, FES, ABLIM2, IKBIP, C9JKK2, MSRB3, PI4KA, BPTF, HID1, SELENOK, CEP112, ZNF530, GATA6, HSP90B1, WNT6, PRELID1, P4HA2, NOTUM, CACNG1, B3GLCT, ADAM33, TAP1, GEMIN2, CDKN1C,
ABCD4, BCO2, HOXB2, ZFAND2B, NRDC, KCTD10, CD300A, MAGEB4, ANKH, HIGD2B, KIAA1143, FLII, SOX30, PIP5K1C, BLTP3B, LFNG, DIRAS3, ULK3, LZTS3, MYL5, PRR12, ARPC1A, ZCCHC8, HLA-DPB1, MASTL,
TSPO, YWHAE, RNF141, CCDC28B, ATG7, ANKRD31, BUB1B, VPS41, CTSD, IPPK, NKAIN1, GEMIN6, TP53, MYO1A, STARD4, CLDN11, MN1, NOP16, C19orf18, GRWD1, ZFP1, ONECUT2, ANKRD54, COX6A2, LRRC52,
SYMPK, MYO7A, MYL12B, DIRAS1, ZNF335, SLC26A11, TMEM39A, ITPKB, PPP6R3, PPDPF, S1PR1, NKIRAS1, CBR1, DIP2A, YIF1B, ENOPH1, CORO1C, CDK3, SUPV3L1, GK5, C9orf57, HPSE, AOC3, BNIP1, FURIN,
WDCP, TAFA1, GTF2A1, TMEM33, ADRM1, LRRC17, ADAR, FRYL, FREM2, GCAT, GRB7, SNAPC1, FDX1, GPI, MOCS1, ATP6V1E1, C11orf58, RBM38, ETFB, MAP10, M6PR, ABHD4, PIK3CA, FBXO41, PEMT,
MIF4GD, LANCL3, BMP6, XRCC1, NBPF14, RSBN1L, HLA-F, ACTL6A, FAM219A, LTBP1, TTC13, ITPKA, NDUFB5, HSDL2, SRSF3, EDEM3, SBSPON, NUP37, FBXO30, TAF4, MEST, ITGA10, KCNJ4, ZNF879, EPHX1,
RERGL, BARHL1, GSE1, LHFPL6, GPR84, PLEKHH2, TMEM252, FAM107A, MRPL27, HYAL2, TMC6, ALKBH1, FBXW5, TTLL13, PRKDC, HOMER1, TCERG1, MEAF6, PLXNC1, PTPN12, NDUFC2, STIM2, LRRC70, HMGCS2, PDCD2,
NIPAL4, YAE1, CDC42EP4, POP7, SLC6A20, ALKBH3, MSRA, CXorf38, VGF, PISD, APEH, C19orf33, LRRC55, PNLIPRP3, DAXX, ESPN, MS4A4A, PLOD2, ARHGEF15, CCDC89, ZZZ3, TBCD, SPOCD1, GYG1, ZNF688,
PLCXD1, OMA1, EIF2B3, TMEM53, PMVK, CDC27, PANK1, GLCCI1, PTGIR, KLF14, TMX2, ZNF354B, ZNF430, FRMD6, BMP7, MBNL2, TADA1, MANSC4, CIITA, LYSMD4, SPIC, EXT1, DPF3, C1GALT1C1, PNPT1,
TBCE, ST3GAL4, NKRF, PCNT, APLF, ESPL1, NPTN, DHRS7, UBTD2, MTPAP, SMC4, S100A16, PAN3, CHCHD1, GNG7, WASL, CBARP, ROMO1, NALF2, GLS, TSPAN6, MYL1, CDRT4, DAZAP1, LPXN,
IRAK1, KLC2, PTGES3, MAD2L2, LPCAT1, AP3D1, ZNF778, ABITRAM, AF131215, SYNC, KANSL1, RAB37, SLC4A9, MTF1, PRKX, LRRC73
